TBX2 (Homo sapiens): relations recorded in curated interaction databases

TBX2 interacts with AFG3L2 (BioGRID) [PMID 33961781]; ATXN1L (IntAct/BioGRID) [PMID 32296183]; CEBPE (IntAct/BioGRID) [PMID 20211142]; CIC (BioGRID) [PMID 29844126]; CIDEB (IntAct/BioGRID) [PMID 32296183]; CNOT2 (IntAct/BioGRID) [PMID 32296183]; CYSRT1 (IntAct/BioGRID) [PMID 32296183]; DDB2 (BioGRID) [PMID 28035050]; DDX39A (BioGRID) [PMID 32393512]; EGR1 (BioGRID) [PMID 20348948]; ESR1 (IntAct/BioGRID) [PMID 31527615]; KRTAP6-3 (BioGRID) [PMID 32296183]; LMO2 (IntAct/BioGRID) [PMID 32296183]; LZTR1 (IntAct/BioGRID) [PMID 20211142]; MEIS2 (IntAct/BioGRID) [PMID 32296183]; NKX2-5 (HPRD) [PMID 12023302]; ONECUT1 (BIND) [PMID 14988562]; PML (IntAct/BioGRID) [PMID 22002537]; RNF113A (BioGRID) [PMID 35819319]; SOX2 (BioGRID) [PMID 23674600]; SP100 (BioGRID) [PMID 31753913]; TEAD2 (IntAct/BioGRID) [PMID 25609649]; TNPO2 (IntAct/BioGRID) [PMID 32296183]; TTC19 (IntAct/BioGRID) [PMID 32296183].